Organism: Homo sapiens
Source: DISEASES (Jensen lab), knowledge channel; confidence from 1 to 5

Genes annotated directly (1):
- ARG1 (arginase 1): confidence 5, MedlinePlus

Term: hyperargininemia
An urea cycle disorder that involves arginase deficiency resulting in elevated levels of plasma arginine.
Identifier: DOID:9278
Synonyms: ARG1 deficiencies; ARG1 deficiency; arginase deficiencies; Arginase Deficiency; arginase deficiency disease; arginase deficiency diseases
Parent terms: is a urea cycle disorder
